# Heart Failure, Diastolic

Organism: Homo sapiens
Source: DisGeNET, curated associations
Class: Disease or Syndrome

Associated genes (33):
- ADRA1D (adrenoceptor alpha 1D): score 0.30; CTD; 1 papers
- ALOX15 (arachidonate 15-lipoxygenase): score 0.30; CTD; 1 papers
- KLF9 (KLF transcription factor 9): score 0.30; CTD; 1 papers
- CDC25B (cell division cycle 25B): score 0.30; CTD; 1 papers
- COL4A1 (collagen type IV alpha 1 chain): score 0.30; CTD; 1 papers
- COL6A1 (collagen type VI alpha 1 chain): score 0.30; CTD; 1 papers
- COL8A1 (collagen type VIII alpha 1 chain): score 0.30; CTD; 1 papers
- ELK3 (ETS transcription factor ELK3): score 0.30; CTD; 1 papers
- FHL1 (four and a half LIM domains 1): score 0.30; CTD; 1 papers
- CXCL3 (C-X-C motif chemokine ligand 3): score 0.30; CTD; 1 papers
- MYH6 (myosin heavy chain 6): score 0.30; CTD; 1 papers
- MYH7 (myosin heavy chain 7): score 0.30; CTD; 1 papers
- NPPA (natriuretic peptide A): score 0.30; CTD; 1 papers
- FXYD3 (FXYD domain containing ion transport regulator 3): score 0.30; CTD; 1 papers
- PTPN3 (protein tyrosine phosphatase non-receptor type 3): score 0.30; CTD; 1 papers
- SFRP1 (secreted frizzled related protein 1): score 0.30; CTD; 1 papers
- PTP4A2 (protein tyrosine phosphatase 4A2): score 0.30; CTD; 1 papers
- CREG1 (cellular repressor of E1A stimulated genes 1): score 0.30; CTD; 1 papers
- APLN (apelin): score 0.30; CTD; 1 papers
- TRDN (triadin): score 0.30; CTD; 1 papers
- WDR45 (WD repeat domain 45): score 0.30; CTD; 1 papers
- PLXND1 (plexin D1): score 0.30; CTD; 1 papers
- KANK2 (KN motif and ankyrin repeat domains 2): score 0.30; CTD; 1 papers
- SIPA1L1 (signal induced proliferation associated 1 like 1): score 0.30; CTD; 1 papers
- NUPR1 (nuclear protein 1, transcriptional regulator): score 0.30; CTD; 1 papers
- CYRIB (CYFIP related Rac1 interactor B): score 0.30; CTD; 1 papers
- EPN3 (epsin 3): score 0.30; CTD; 1 papers
- AKIP1 (A-kinase interacting protein 1): score 0.30; CTD; 1 papers
- HAMP (hepcidin antimicrobial peptide): score 0.30; CTD; 1 papers
- MS4A6A (membrane spanning 4-domains A6A): score 0.30; CTD; 1 papers
- PIK3IP1 (phosphoinositide-3-kinase interacting protein 1): score 0.30; CTD; 1 papers
- ANKRD23 (ankyrin repeat domain 23): score 0.30; CTD; 1 papers
- FIBIN (fin bud initiation factor homolog): score 0.30; CTD; 1 papers

UMLS: C1135196
